Gene list: eef2
Species: Homo sapiens
Database: Harmonizome dataset GeneRIF Biological Term Annotations
Description: eukaryotic translation elongation factor 2. This gene encodes a member of the GTP-binding translation elongation factor family. This protein is an essential factor for protein synthesis. It promotes the GTP-dependent translocation of the nascent protein chain from the A-site to the P-site of the ribosome. This protein is completely inactivated by EF-2 kinase phosporylation. [provided by RefSeq, Jul 2008] (NCBI Entrez Gene Database, 1938)
Set type: biological term
Association: gene-biological term associations from literature-supported statements describing functions of genes
Measurement: association by literature curation

Genes (13):
CDK2, EEF2, DEFA1, EIF4EBP1, PTPA, EIF2S1, EEF2K, IL1B, PRKAA2, CSK, EEF2KMT, EGLN1, PPP2CA
